abolished protein localization to cytoplasm during glucose starvation
Schizosaccharomyces pombe, PomBase single-locus phenotype annotations

A cell phenotype in which the localization of a protein to the cytoplasm is abolished when the cell is subject to glucose starvation.

Identifier: FYPO:0004374
Synonyms: abolished protein localisation to cytoplasm during glucose starvation; abolished protein localization to cytoplasm during glucose depletion; abolished protein localization to cytoplasm during glucose deprivation; protein localization to cytoplasm abolished during glucose starvation
Parent terms: is a abolished protein localization

Genes whose perturbation gives this phenotype (1):
- cgs1 (cAMP-dependent protein kinase regulatory subunit Cgs1): cgs1delta (deletion, microscopy) PMID:18621924
